Gene set: PMC8931935-JCB 202104022 DataS2.xlsx-Venn Up-Down correlation-Common To Our Bioset And Atrophy But Not In Others
Species: Homo sapiens
Database: Enrichr library Rummagene signatures
Study: PMC8931935
Set type: gene sets mined from supplementary tables of open-access papers
Resource: https://rummagene.com/

Labelled up (134):
ABCD3, ABTB3, ACBD7, ACOT13, ADAM19, ADGRE1, ADHFE1, AMOT, ANKRD46, ANP32A, ANP32CP, AOAH, ARID4B, ARPC3, ATP5MF, AVPI1, BLNK, BTD, C1QB, CCL18, CCL3, CCL3L1, CCL3L3, CD300LD, CD33,
CEP112, CNTRL, COLEC12, COMMD7, CREB3L1, CSGALNACT1, CSRP2, CSTF2T, CTSH, CXCL14, CYRIA, DBNL, DKK2, DTL, EEF1B2, FAHD2A, FAHD2B, FAM110B, FAM117B, FCGRT, FKBP7, FYB1, GALNT12, GOLM1, GTF3C6,
GUK1, HARS1, HCLS1, HDAC10, HEMK1, HMGN3, HPGD, HPGDS, HSD17B4, IFNGR2, IL3RA, IMMT, IP6K2, IPMK, ITGAM, ITIH5, KCNQ4, KHNYN, LAMTOR3, LCP2, LDB2, LPXN, LRRK1, LRTM1, LSP1,
MAGEH1, MAN1C1, MEF2C, MITD1, MLYCD, MMRN1, MPI, MRPL30, MRPS22, MSI2, NASP, NCKAP5, NDUFA5, NDUFAF2, NEK3, NRN1, OMD, OTUB2, OXSM, PAPOLB, PARP2, PDK4, PLIN3, PPIL3, PRPF38A,
PSME1, QPRT, RAB8A, RAD9B, RAMAC, RAMACL, RFC3, RFWD3, RHBDL1, RILPL2, RPA2, RPLP2, SDHA, SH3KBP1, SIGLEC6, SMARCE1, SNRPD3, SPON1, STN1, SUMF2, SWAP70, TAPBPL, TBXAS1, TCIRG1, THUMPD3,
TLR7, TMEM106A, USP20, VAMP1, VAMP5, VOPP1, YBX2, YIPF1, ZSCAN30
